Organism: Macaca mulatta
Source: Gene Ontology annotations
Aspect: biological process
Evidence codes: IEA electronic annotation

Genes annotated directly: involved in, IEA (4):
- SLC25A29 (solute carrier family 25 member 29)
- SLC7A1 (solute carrier family 7 member 1)
- SLC7A3 (solute carrier family 7 member 3)
- SLC7A6 (solute carrier family 7 member 6)

Further genes annotated to more specific terms (3):
SLC7A2, SLC25A2, SLC25A15

GO term: ornithine transport
The directed movement of ornithine, 2,5-diaminopentanoic acid, into, out of or within a cell, or between cells, by means of some agent such as a transporter or pore.
Identifier: GO:0015822
Parent terms: is a amino acid transport; is a carboxylic acid transport; is a nitrogen compound transport
Child terms with annotated genes: L-ornithine transmembrane transport (6)
